Organism: Homo sapiens
Source: Harmonizome dataset GeneRIF Biological Term Annotations
Set type: biological term
Association: gene-biological term associations from literature-supported statements describing functions of genes
Measurement: association by literature curation

Genes (65):
- CLOCK (clock circadian regulator)
- TERT (telomerase reverse transcriptase)
- TFE3 (transcription factor binding to IGHM enhancer 3)
- SPI1 (Spi-1 proto-oncogene)
- GATA1 (GATA binding protein 1)
- ZEB2 (zinc finger E-box binding homeobox 2)
- YBX1 (Y-box binding protein 1)
- SCX (scleraxis bHLH transcription factor)
- GATA5 (GATA binding protein 5)
- IRF4 (interferon regulatory factor 4)
- SLC19A1 (solute carrier family 19 member 1)
- MVP (major vault protein)
- SART3 (spliceosome associated factor 3, U4/U6 recycling protein)
- TCF3 (transcription factor 3)
- BEST1 (bestrophin 1)
- HIF1A (hypoxia inducible factor 1 subunit alpha)
- ZEB1 (zinc finger E-box binding homeobox 1)
- CYP3A4 (cytochrome P450 family 3 subfamily A member 4)
- MC2R (melanocortin 2 receptor)
- FSHR (follicle stimulating hormone receptor)
- MITF (melanocyte inducing transcription factor)
- MYC (MYC proto-oncogene, bHLH transcription factor)
- CTBP1 (C-terminal binding protein 1)
- TP73 (tumor protein p73)
- BHLHE40 (basic helix-loop-helix family member e40)
- BMAL1 (basic helix-loop-helix ARNT like 1)
- PLCD4 (phospholipase C delta 4)
- MAFB (MAF bZIP transcription factor B)
- SUPT5H (SPT5 homolog, DSIF elongation factor subunit)
- NOCT (nocturnin)
- NFKB1 (nuclear factor kappa B subunit 1)
- NPC1 (NPC intracellular cholesterol transporter 1)
- TNFSF10 (TNF superfamily member 10)
- FADS2 (fatty acid desaturase 2)
- SOX9 (SRY-box transcription factor 9)
- APOE (apolipoprotein E)
- POU5F1 (POU class 5 homeobox 1)
- GLI1 (GLI family zinc finger 1)
- RAPSN (receptor associated protein of the synapse)
- ASCL1 (achaete-scute family bHLH transcription factor 1)
- NR5A1 (nuclear receptor subfamily 5 group A member 1)
- TNFRSF10A (TNF receptor superfamily member 10a)
- TCF21 (transcription factor 21)
- SERPINE1 (serpin family E member 1)
- BEX2 (brain expressed X-linked 2)
- TWIST1 (twist family bHLH transcription factor 1)
- MAX (MYC associated transcriptional regulator X)
- S100A6 (S100 calcium binding protein A6)
- AKT1 (AKT serine/threonine kinase 1)
- GATA2 (GATA binding protein 2)
- INSM1 (INSM transcriptional repressor 1)
- PHOX2B (paired like homeobox 2B)
- TNFAIP3 (TNF alpha induced protein 3)
- PER1 (period circadian regulator 1)
- USF2 (upstream transcription factor 2, c-fos interacting)
- GTF2I (general transcription factor IIi)
- ASS1 (argininosuccinate synthase 1)
- USF1 (upstream transcription factor 1)
- DFFA (DNA fragmentation factor subunit alpha)
- TAF4B (TATA-box binding protein associated factor 4b)
- TYMS (thymidylate synthetase)
- MIR375 (microRNA 375)
- ARNT (aryl hydrocarbon receptor nuclear translocator)
- SUPT4H1 (SPT4 homolog, DSIF elongation factor subunit)
- NEUROD1 (neuronal differentiation 1)

Set: ebox
